# Esophageal Stricture

Organism: Homo sapiens
Source: DisGeNET, all sources
Class: Disease or Syndrome

Score 0.3 or more (1):
SOD2

Score 0.1 to 0.3 (13):
COL7A1 DKC1 HLA-B LAMA3 LAMB3 LAMC2 MMP1 TERT AAAS IKZF1 NOP10 FERMT1 NHP2

Score below 0.1, mostly text-mined (6):
CEACAM5, IL6, KIT, TMSB4X, CHST15, GER

UMLS: C4551650
